Organism: Homo sapiens
Source: Human Phenotype Ontology gene annotations

Genes with this phenotype in their diseases (7):
- FLNB (filamin B): Atelosteogenesis type III (ORPHA:56305, frequent); Boomerang dysplasia (ORPHA:1263, frequent)
- MACROH2A1 (macroH2A.1 histone): Brachydactyly-elbow wrist dysplasia syndrome (ORPHA:1275, very frequent)
- PITX1 (paired like homeodomain 1): Brachydactyly-elbow wrist dysplasia syndrome (ORPHA:1275, very frequent)
- SHOX (SHOX homeobox): Léri-Weill dyschondrosteosis (ORPHA:240, very frequent); Leri-Weill dyschondrosteosis (OMIM:127300)
- TBX3 (T-box transcription factor 3): Ulnar-mammary syndrome (ORPHA:3138, occasional)
- TBX5 (T-box transcription factor 5): Holt-Oram syndrome (ORPHA:392, occasional)
- TGFB1 (transforming growth factor beta 1): Camurati-Engelmann disease (ORPHA:1328, very frequent)

Further genes annotated to more specific terms (61):
AGPS ALG12 ATP7A B3GALT6 BMP1 CCN2 COL2A1 CREB3L1 CYP26B1 DONSON DYM ESCO2 EZH2 FAAP100 FGF9 FGFR1 FGFR2 FLNA FZD2 GDF5 GNAS GNPAT GNPNAT1 GNPTAB GPC6
GSC IFT122 IFT140 IHH KIAA0753 LAMA5 LBR LMBR1 LONP1 MTHFS MYSM1 NOG PEX5 POLR3A POR PRKG2 PTBP1 PTDSS1 RBM8A RECQL4 RNU4ATAC RSPO2 SALL4 SLC26A2 SNRPB
SPARC SRCAP STX16 SUCLG1 TBX15 TGDS TNFRSF11B TONSL TRPV4 WNT7A ZIC3

Phenotype: Abnormal humerus morphology
Any structural anomaly of the structure of the humerus (i.e., upper arm bone).
Identifier: HP:0031095
Synonyms: Abnormality of the humerus
Parent terms: is a Abnormal long bone morphology; is a Abnormal upper limb bone morphology
Child terms with annotated genes: Humeroradial synostosis (11); Angulated humerus (2); Bifid humerus (1); Bowed humerus (10); Humerus varus (1); Humeral pseudarthrosis (1); Tapered humerus (1); Abnormal humeral head morphology (2); Abnormal humeral epiphysis morphology (4); Abnormal humeral metaphysis morphology (5); Abnormal humeral diaphysis morphology (1); Aplasia/hypoplasia of the humerus (37); Scapulohumeral synostosis (1); Abnormal humeral ossification (2)
